condensin complex
Drosophila melanogaster, Gene Ontology annotations

A multisubunit protein complex that plays a central role in chromosome condensation in meiosis and mitosis.

Identifier: GO:0000796
Parent terms: is a protein-containing complex; part of chromosome
Aspect: cellular component
Evidence codes: IBA biological aspect of ancestor; IDA direct assay; IEA electronic annotation; ISS sequence or structural similarity; NAS non-traceable author statement; TAS traceable author statement

Genes annotated directly (7):
- SMC2 (Structural maintenance of chromosomes 2): part of, TAS PMID:14532007; IDA PMID:15923665; IDA PMID:23637630; NAS PMID:34669718; 1 more
- glu (gluon): part of, TAS PMID:14532007; IDA PMID:15923665; IDA PMID:23637630; NAS PMID:34669718; 2 more
- Cap-D2 (CAP-D2 condensin subunit): part of, TAS PMID:14532007; IDA PMID:15923665; IDA PMID:23637630; NAS PMID:34669718; 1 more
- barr (barren): part of, TAS PMID:14532007; IDA PMID:15923665; IDA PMID:23637630; NAS PMID:34669718; 2 more
- Cap-G (Chromosome associated protein G): part of, TAS PMID:14532007; IDA PMID:15923665; IDA PMID:23637630; NAS PMID:34669718; 2 more
- Cap-H2 (Chromosome associated protein H2): part of, TAS PMID:14532007; NAS PMID:34669718; IBA
- Cap-D3 (Chromosome associated protein D3): part of, TAS PMID:14532007; NAS PMID:34669718; IEA; IBA
